Organism: Sus scrofa
Source: Gene Ontology annotations
Aspect: biological process
Evidence codes: IEA electronic annotation; ISS sequence or structural similarity

Genes annotated directly (2):
- DNASE1 (deoxyribonuclease 1): involved in, IEA; ISS PMID:29191910
- DNASE1L3 (deoxyribonuclease 1L3): involved in, IEA

GO term: regulation of neutrophil mediated cytotoxicity
Any process that modulates the rate, frequency or extent of neutrophil mediated killing of a target cell, the directed killing of a target cell by a neutrophil.
Identifier: GO:0070948
Synonyms: regulation of neutrophil mediated cell killing
Parent terms: is a regulation of leukocyte mediated cytotoxicity; is a regulation of myeloid leukocyte mediated immunity
Regulates: regulates neutrophil mediated cytotoxicity
